Organism: Homo sapiens
Source: Enrichr library Rummagene transcription factors
Set type: gene sets mined from supplementary tables of open-access papers
Resource: https://rummagene.com/

Genes (48):
HMG20A DRC11 IKZF2 HJURP IQCB1 H1-0 IGSF8 HDAC11 IL17RE IGFBP4 ITGA11 IL16 ITPRIPL1 HTRA1 JADE2 IL33 IGF2 HMGXB4 HTR2B IMPG2 IL33R IDS INPP5A HPDL HMCN1
IGF2BP2 IPO11 KCNC3 HES2 IMMP2L HIC1 KCNAB2 ITGBL1 HSD17B2 ITGA10 INTS13 ITM2A HSD3B7 HIVEP2 HNMT CRPPA HFE IPMK INPP4A HS6ST3 ICA1L HDGFL3 INCENP

Set: PMC7204122-4623107.f1.docx-7-GZF1 GZF1
Study: PMC7204122
